Gene set: BMP signaling pathway (GO:0030509)
Species: Danio rerio
Database: FishEnrichr library GO Biological Process GeneRIF Predicted zscore
Set type: genes predicted for the term from their co-expression with genes already linked to it

Genes (117):
- actl6a (actin like 6A)
- ajuba (ajuba LIM protein)
- akap12b (A-kinase anchoring protein 12b)
- alcamb (activated leukocyte cell adhesion molecule b)
- amotl2a (angiomotin like 2a)
- apela (apelin receptor early endogenous ligand)
- arf1 (ARF GTPase 1)
- arf5 (ADP-ribosylation factor 5)
- asb11 (ankyrin repeat and SOCS box containing 11)
- atp2b1a (ATPase plasma membrane Ca2+ transporting 1a)
- brd2a (bromodomain containing 2a)
- ccnd1 (cyclin D1)
- ccne1 (cyclin E1)
- cdc25b (cell division cycle 25B)
- cdk9 (cyclin dependent kinase 9)
- cdkn1ca (cyclin dependent kinase inhibitor 1Ca)
- cdt1 (chromatin licensing and DNA replication factor 1)
- cdx4 (caudal type homeobox 4)
- cenpw (centromere protein W)
- cfdp1 (chromatin remodeling protein CFDP1)
- chd7 (chromodomain helicase DNA binding protein 7)
- crabp2b (cellular retinoic acid binding protein 2, b)
- ctcf (CCCTC-binding factor (zinc finger protein))
- cxcr4a (C-X-C motif chemokine receptor 4a)
- cyp26a1 (cytochrome P450 family 26 subfamily A member 1)
- ddx27 (DEAD-box helicase 27)
- ddx39ab (DExD-box helicase 39Ab)
- dhfr (dihydrofolate reductase)
- dkc1 (dyskerin pseudouridine synthase 1)
- dld (deltaD)
- dpy30 (dpy-30 histone methyltransferase complex regulatory subunit)
- dvl2 (dishevelled segment polarity protein 2)
- eif4ebp3l (eukaryotic translation initiation factor 4E binding protein 3, like)
- elavl1a (ELAV like RNA binding protein 1a)
- esco2 (establishment of sister chromatid cohesion N-acetyltransferase 2)
- etv4 (ETS variant transcription factor 4)
- etv5b (ETS variant transcription factor 5b)
- ezh2 (enhancer of zeste 2 polycomb repressive complex 2 subunit)
- fbl (fibrillarin rRNA 2'-O-methyltransferase)
- foxa3 (forkhead box A3)
- foxd3 (forkhead box D3)
- foxh1 (forkhead box H1)
- foxi1 (forkhead box i1)
- fzd7a (frizzled class receptor 7a)
- gar1 (GAR1 ribonucleoprotein)
- gbx1 (gastrulation brain homeobox 1)
- gdf3 (growth differentiation factor 3)
- gpc4 (glypican 4)
- gsc (goosecoid)
- gspt1l (G1 to S phase transition 1, like)
- hcfc1a (host cell factor C1a)
- hdac1 (histone deacetylase 1)
- her1 (hairy-related 1)
- her5 (hairy-related 5)
- her7 (hairy and enhancer of split related-7)
- hes6 (hes family bHLH transcription factor 6)
- hspb1 (heat shock protein family B (small) member 1)
- id1 (inhibitor of DNA binding 1, HLH protein)
- kri1 (KRI1 homolog)
- lbr (lamin B receptor)
- lft1 (lefty1)
- mapk14a (mitogen-activated protein kinase 14a)
- metap2b (methionyl aminopeptidase 2b)
- mych (myelocytomatosis oncogene homolog)
- ncaph (non-SMC condensin I complex, subunit H)
- nipblb (NIPBL cohesin loading factor b)
- nog1 (noggin 1)
- nolc1 (nucleolar and coiled-body phosphoprotein 1)
- nucleolin (nucleolin multifunctional protein)
- pbx4 (pre-B-cell leukemia transcription factor 4)
- pcdh18b (protocadherin 18b)
- pcna (proliferating cell nuclear antigen)
- pias4a (protein inhibitor of activated STAT, 4a)
- pip5k1aa (phosphatidylinositol-4-phosphate 5-kinase, type I, alpha, a)
- plrg1 (pleiotropic regulator 1)
- pou5f3 (POU domain, class 5, transcription factor 3)
- prim1 (DNA primase subunit 1)
- psenen (presenilin enhancer, gamma-secretase subunit)
- rac1a (Rac family small GTPase 1a)
- racgap1 (Rac GTPase activating protein 1)
- rap1aa (RAP1A, member of RAS oncogene family a)
- rarab (retinoic acid receptor, alpha b)
- ror2 (receptor tyrosine kinase-like orphan receptor 2)
- ruvbl1 (RuvB-like AAA ATPase 1)
- ruvbl2 (RuvB-like AAA ATPase 2)
- ryk (receptor like tyrosine kinase)
- sae1 (SUMO1 activating enzyme subunit 1)
- sall4 (spalt-like transcription factor 4)
- selenoh (selenoprotein H)
- sfrp1a (secreted frizzled-related protein 1a)
- slc16a1b (solute carrier family 16 member 1b)
- slc43a1a (solute carrier family 43 member 1a)
- smarca4a (SWI/SNF related BAF chromatin remodeling complex subunit ATPase 4a)
- smo (smoothened, frizzled class receptor)
- snai1a (snail family zinc finger 1a)
- snu13b (SNU13 homolog, small nuclear ribonucleoprotein b (U4/U6.U5))
- snw1 (SNW domain containing 1)
- sox11a (SRY-box transcription factor 11a)
- sox11b (SRY-box transcription factor 11b)
- sox19a (SRY-box transcription factor 19a)
- sox3 (SRY-box transcription factor 3)
- sp5l (Sp5 transcription factor-like)
- ssrp1a (structure specific recognition protein 1a)
- stm (starmaker)
- tbx16 (T-box transcription factor 16)
- tbxta (T-box transcription factor Ta)
- tdgf1 (teratocarcinoma-derived growth factor 1)
- tor1 (torsin family 1)
- tp53 (tumor protein p53)
- ttk (ttk protein kinase)
- utp25 (UTP25 small subunit processor component)
- vangl2 (VANGL planar cell polarity protein 2)
- vgll4l (vestigial like 4 like)
- vox (ventral homeobox)
- wee1 (WEE1 G2 checkpoint kinase)
- wnt11 (wingless-type MMTV integration site family, member 11)
- ybx1 (Y box binding protein 1)
